# TUHR10TKB KIDNEY

Organism: Homo sapiens
Source: Enrichr library Cancer Cell Line Encyclopedia
Set type: genes highly expressed in a cancer cell line relative to other lines
Resource: https://portals.broadinstitute.org/ccle/home

Genes (140):
- MARCHF3
- ABCA17P (ATP binding cassette subfamily A member 17, pseudogene)
- ACOX3 (acyl-CoA oxidase 3, pristanoyl)
- ADAM12 (ADAM metallopeptidase domain 12)
- ADPRS (ADP-ribosylserine hydrolase)
- APLN (apelin)
- ARL10 (ARF like GTPase 10)
- ATG9B (autophagy related 9B)
- ATRNL1 (attractin like 1)
- B3GALT5 (beta-1,3-galactosyltransferase 5)
- B3GNT4 (UDP-GlcNAc:betaGal beta-1,3-N-acetylglucosaminyltransferase 4)
- B4GALNT2 (beta-1,4-N-acetyl-galactosaminyltransferase 2 (SID blood group))
- B9D2 (B9 domain containing 2)
- BEND5 (BEN domain containing 5)
- BHMT2 (betaine--homocysteine S-methyltransferase 2)
- C1QL1 (complement C1q like 1)
- CA9 (carbonic anhydrase 9)
- CALHM6 (calcium homeostasis modulator family member 6)
- CCM2L (CCM2 like scaffold protein)
- CFAP184 (cilia and flagella associated protein 184)
- CLEC4E (C-type lectin domain family 4 member E)
- CLTRN (collectrin, amino acid transport regulator)
- COL23A1 (collagen type XXIII alpha 1 chain)
- COXFA4L2 (cytochrome c oxidase hypoxia associated subunit FA4L2)
- CR1L (complement C3b/C4b receptor 1 like)
- CSF1 (colony stimulating factor 1)
- CXCL10 (C-X-C motif chemokine ligand 10)
- CXCL11 (C-X-C motif chemokine ligand 11)
- DDO (D-aspartate oxidase)
- DEPP1 (DEPP autophagy regulator 1)
- DNAH11 (dynein axonemal heavy chain 11)
- EGLN1 (egl-9 family hypoxia inducible factor 1)
- EGLN3 (egl-9 family hypoxia inducible factor 3)
- EGOT (eosinophil granule ontogeny transcript)
- ENPEP (glutamyl aminopeptidase)
- ENPP3 (ectonucleotide pyrophosphatase/phosphodiesterase 3)
- ETV7 (ETS variant transcription factor 7)
- FABP6 (fatty acid binding protein 6)
- FAM149A (family with sequence similarity 149 member A)
- FBLN7 (fibulin 7)
- FGF11 (fibroblast growth factor 11)
- FIBCD1 (fibrinogen C domain containing 1)
- FLG (filaggrin)
- GAL3ST1 (galactose-3-O-sulfotransferase 1)
- GLIS1 (GLIS family zinc finger 1)
- GNGT1 (G protein subunit gamma transducin 1)
- GPR146 (G protein-coupled receptor 146)
- GPRIN2 (G protein regulated inducer of neurite outgrowth 2)
- HELZ2 (helicase with zinc finger 2)
- HHIPL2 (HHIP like 2)
- HILPDA (hypoxia inducible lipid droplet associated)
- HNF1B (HNF1 homeobox B)
- HOXA11 (homeobox A11)
- HOXA11-AS (HOXA11 antisense RNA)
- HOXA4 (homeobox A4)
- HOXD11 (homeobox D11)
- IFITM10 (interferon induced transmembrane protein 10)
- IL18BP (interleukin 18 binding protein)
- JAM2 (junctional adhesion molecule 2)
- JCAD (junctional cadherin 5 associated)
- KCNC4 (potassium voltage-gated channel subfamily C member 4)
- KCNIP1 (potassium voltage-gated channel interacting protein 1)
- KCNS1 (potassium voltage-gated channel modifier subfamily S member 1)
- KMO (kynurenine 3-monooxygenase)
- KRABD3 (KRAB domain containing 3)
- KRT2 (keratin 2)
- LGI4 (leucine rich repeat LGI family member 4)
- LINC00475 (long independently transcribed non-coding RNA 475)
- LINC02901 (long independently transcribed non-coding RNA 2901)
- LOC100129196
- LOC100292680
- LOC100506271 (uncharacterized LOC100506271)
- LOC100506421
- LOC100506498
- LOC100507487
- LOC100507516
- LOC100507642
- LOC283143
- LOC284276
- LRRN4 (leucine rich repeat neuronal 4)
- LY6S-AS1 (LY6S antisense RNA 1)
- MAMDC2 (MAM domain containing 2)
- MAMDC4 (MAM domain containing 4)
- MIR210HG (MIR210 host gene)
- MT3 (metallothionein 3)
- MYOM3 (myomesin 3)
- NDST1 (N-deacetylase and N-sulfotransferase 1)
- NEBL (nebulette)
- NEURL3 (neuralized E3 ubiquitin protein ligase 3)
- NIM1K (NIM1 serine/threonine protein kinase)
- OAS3 (2'-5'-oligoadenylate synthetase 3)
- PAX2 (paired box 2)
- PDE10A (phosphodiesterase 10A)
- PDZK1IP1 (PDZK1 interacting protein 1)
- PFKFB4 (6-phosphofructo-2-kinase/fructose-2,6-biphosphatase 4)
- PLXNA3 (plexin A3)
- POU3F3 (POU class 3 homeobox 3)
- POU5F1P3 (POU class 5 homeobox 1 pseudogene 3)
- PPFIA4 (PPFI scaffold protein A4)
- PPP1R1A (protein phosphatase 1 regulatory inhibitor subunit 1A)
- PSMB2 (proteasome 20S subunit beta 2)
- PSORS1C3 (psoriasis susceptibility 1 candidate 3)
- PTCHD4 (patched domain containing 4)
- PTGIS (prostaglandin I2 synthase)
- RAB42 (RAB42, member RAS oncogene family)
- RASSF4 (Ras association domain family member 4)
- RIMKLA (ribosomal modification protein rimK like family member A)
- RRAD (RRAD, Ras related glycolysis inhibitor and calcium channel regulator)
- RSAD2 (radical S-adenosyl methionine domain containing 2)
- RSPH9 (radial spoke head component 9)
- SBSPON (somatomedin B and thrombospondin type 1 domain containing)
- SDK1 (sidekick cell adhesion molecule 1)
- SERPING1 (serpin family G member 1)
- SIRPA (signal regulatory protein alpha)
- SLC15A3 (solute carrier family 15 member 3)
- SLC22A2 (solute carrier family 22 member 2)
- SLC22A3 (solute carrier family 22 member 3)
- SLC2A1 (solute carrier family 2 member 1)
- SLC35E1 (solute carrier family 35 member E1)
- SNX31 (sorting nexin 31)
- SORCS3 (sortilin related VPS10 domain containing receptor 3)
- SPATA18 (spermatogenesis associated 18)
- SPINK13 (serine peptidase inhibitor Kazal type 13)
- SYNPO (synaptopodin)
- SYT13 (synaptotagmin 13)
- SYT9 (synaptotagmin 9)
- TFR2 (transferrin receptor 2)
- TGFA (transforming growth factor alpha)
- TLR3 (toll like receptor 3)
- TMEM141 (transmembrane protein 141)
- TMEM234 (transmembrane protein 234)
- TMEM74B (transmembrane protein 74B)
- TMEM91 (transmembrane protein 91)
- TMEM92 (transmembrane protein 92)
- VWCE (von Willebrand factor C and EGF domains)
- WIPF3 (WAS/WASL interacting protein family member 3)
- ZMIZ2 (zinc finger MIZ-type containing 2)
- ZNF470 (zinc finger protein 470)
- ZNF853 (zinc finger protein 853)
- ZSWIM5 (zinc finger SWIM-type containing 5)
